RAB26
Homo sapiens, Harmonizome dataset Pathway Commons Protein-Protein Interactions

RAB26, member RAS oncogene family. Members of the RAB protein family, including RAB26, are important regulators of vesicular fusion and trafficking. The RAB family of small G proteins regulates intercellular vesicle trafficking, including exocytosis, endocytosis, and recycling (summary by Seki et al., 2000 [PubMed 11043516]).[supplied by OMIM, Nov 2010] (NCBI Entrez Gene Database, 25837)

Link: http://www.ncbi.nlm.nih.gov/gene/25837
Set type: interacting protein
Association: protein-protein associations from low-throughput or high-throughput protein-protein interaction data
Measurement: association by data aggregation

Genes (7):
- ADRA2B (adrenoceptor alpha 2B)
- APP (amyloid beta precursor protein)
- GCH1 (GTP cyclohydrolase 1)
- RIMS1 (regulating synaptic membrane exocytosis 1)
- RPH3A (rabphilin 3A)
- RPH3AL (rabphilin 3A like (without C2 domains))
- UBC (ubiquitin C)
